human metapneumovirus: curated Gene Ontology annotations
Source: UniProt-GOA
Evidence codes: IPI physical interaction

identical protein binding (molecular function, GO:0042802)
- M (Matrix protein): enables, IPI with UniProtKB:Q91F56 PMID:24316400
